GO term: cytosolic [4Fe-4S] assembly targeting complex
Species: Danio rerio
Database: Gene Ontology annotations
Description: A protein complex capable of condensing two 2Fe-2S clusters into one 4Fe-4S center in the cytoplasm and nucleus. In humans it consists of MMS19, CIAO1, CIAO2A/CIAO2B, CIAO3. MMS19, CIAO1 and CIAO2A/CIAO2B form a tight 'core' complex, whereas CIAO3 is an 'external' component of this complex.
Identifier: GO:0097361
Synonyms: CIA targeting complex
Parent terms: is a intracellular protein-containing complex; is a iron-sulfur cluster assembly complex
Aspect: cellular component
Evidence codes: IBA biological aspect of ancestor; IEA electronic annotation; ISS sequence or structural similarity

Genes annotated directly (3):
- ciao3 (cytosolic iron-sulfur assembly component 3): part of, ISS; IBA
- ciao1 (cytosolic iron-sulfur assembly component 1): part of, IEA; ISS; IBA
- mms19 (MMS19 homolog, cytosolic iron-sulfur assembly component): part of, ISS; IBA
